# mir-28

Organism: Mus musculus
Source: miEAA, miRBase Family precursor

microRNAs (3):
- mmu-mir-151
- mmu-mir-28a
- mmu-mir-28c
